FAM26F IDG ionchannel ARCHS4 coexpression
Homo sapiens, Enrichr library ARCHS4 IDG Coexp

Set type: genes whose expression correlates most with the named gene across public RNA-seq samples
Resource: http://amp.pharm.mssm.edu/archs4

Genes (299):
ACAP1, ACOD1, ADPGK, ADPRH, AIF1, ANKRD22, AOAH, AP1G2, APOBEC3A, APOL3, APOL6, ARHGAP25, ARHGDIB, ARL6IP4, ARPC1B, ARPC2, ATG3, AVP, B2M, BATF2, BST1, BST2, BTK, C19orf38, C1orf162,
C3AR1, CARD16, CASP1, CASP1P2, CASP4, CAT, CCDC42, CCL8, CCR1, CCR5, CCRL2, CD1C, CD1D, CD274, CD34, CD37, CD38, CD40, CD53, CD74, CD80, CD86, CEACAM4, CH17-8C20.5, CHIC2,
CHKB, CHST13, CLEC2B, CLEC4A, CLEC4E, CLEC6A, CLECL1, CMPK2, COMMD7, CPVL, CREG1, CSF2RB, CT83, CTD-2370N5.3, CXCL10, CXCL11, CXCL9, CYBA, CYRIB, CYTL1, DDX60L, DEDD2, DEF6, DHX58, DOK1,
DOK3, DTX3L, EPSTI1, ETV7, EVI2B, FAM30B, FAM30C, FCER1A, FCER1G, FERMT3, FGD2, FLI1, FLT3, FPR3, FTCDNL1, GABRR2, GAPT, GBP1, GBP2, GBP3, GBP4, GBP5, GMFG, GNA15, GPR132,
GPR65, GSDMD, GSTK1, GTF3A, H2BC16P, HAPLN3, HCAR2, HCK, HELZ2, HERC5, HEXD, HHEX, HLA-A, HLA-B, HLA-DMA, HLA-DMB, HLA-DPA1, HLA-DPB1, HLA-DQA2, HLA-DQB1, HLA-DRA, HLA-DRB1, HLA-DRB3, HLA-DRB4, HLA-E,
ICAM2, ICAM3, IFI16, IFI30, IFI35, IFI44, IFI6, IFIH1, IFIT3, IFITM2, IGSF6, IL10RA, IL15, IL15RA, IL23A, IL27, IL4I1, INKA1, IRF1, IRF2, IRF5, IRF7, IRF9, ISG20, KIAA0040,
LAIR1, LAMP3, LAP3, LAPTM5, LCP2, LGALS2, LGALS9, LILRA6, LILRB2, LILRB4, LIMD2, LSP1, LST1, LY86, LY96, LYL1, LYN, LYSMD2, MACROH2A1, MAP3K8, MARCHF1, MFNG, MS4A4A, MS4A6A, MX1,
MX2, MYD88, MYO1G, MZB1, N4BP2L1, NAPRT, NCBP2AS2, NCF1C, NEURL3, NFE2, NFKBIE, NINJ1, NKX2-3, NMI, NOD1, NOD2, NRROS, OAS1, OAS2, OAS3, ORAI3, OTULINL, P2RX1, P2RY14, PARP10,
PARP12, PARP14, PARP9, PARVG, PDE4B, PILRA, PIWIL4, PLAC8, PLEK, PLEKHO1, PLSCR1, PML, PNRC1, PRR13, PRSS57, PSMB10, PSMB9, PSME2, PSTPIP2, PYCARD, RAB37, RAC2, RB1, RCSD1, RGL4,
RGS19, RHOG, RIPK2, RIPK3, RNASE6, RNASET2, RNF130, RNF19B, RP11-1036E20.7, RP11-167N24.3, RP11-216L13.21, RP11-22B23.2, RP11-551L14.7, RP11-641C17.4, RP11-726G23.12, RPL36AP29, RPL7P33, RSAD2, S1PR4, SAMD9, SAMD9L, SAMHD1, SCAND1, SCO2, SECTM1,
SELL, SEMA4A, SERPINB1, SHFL, SIGLEC1, SIGLEC10, SLAMF7, SLC31A2, SLC66A3, SNX10, SNX20, SNX3, SOCS1, SP110, SPINK2, SPNS3, STAT1, STAT2, STAT5A, STX11, SYK, SYNGR2, TALDO1, TAP1, TASL,
TFEC, THEMIS2, TIPE2, TNFAIP2, TNFSF10, TNFSF13, TNFSF13B, TOR4A, TRADD, TRANK1, TREX1, TRIM21, TRIM22, TSPAN32, TYMP, UBA7, UBE2L6, UNC93B1, USP18, VAMP8, VN1R7P, WARS1, XAF1, ZFP36L2
